Organism: Homo sapiens
Source: PTMsigDB
Category: kinase substrate sites curated by PhosphoSitePlus

Substrates and sites (87):
- ADAM17 (ADAM metallopeptidase domain 17): T735
- ADD1 (adducin 1): S726
- BAG3 (BAG cochaperone 3): S187
- BCL2 (BCL2 apoptosis regulator): S70
- BEST1 (bestrophin 1): S358
- BLVRA (biliverdin reductase A): S237; S230; S33; S21
- C5AR1 (complement C5a receptor 1): S334
- CARD9 (caspase recruitment domain family member 9): T231
- CAT (catalase): S167
- CDH1 (cadherin 1): T790
- CDK5 (cyclin dependent kinase 5): T77
- CHAT (choline O-acetyltransferase): S476; S440
- CHN2 (chimerin 2): S171
- CTNNB1 (catenin beta 1): S715
- CTTN (cortactin): S405
- CXCR4 (C-X-C motif chemokine receptor 4): S324; S325
- CYBA (cytochrome b-245 alpha chain): T147
- DAB2 (DAB adaptor protein 2): S24
- DAP3 (death associated protein 3): S31; S280; T237; S185; T186
- DNM1L (dynamin 1L): S616
- EGFR (epidermal growth factor receptor): T678
- ELAVL1 (ELAV like RNA binding protein 1): S318; S221
- ENOX2 (ecto-NOX disulfide-thiol exchanger 2): S504
- EP300 (EP300 lysine acetyltransferase): S89
- FBXO25 (F-box protein 25): S178
- FCER1G (Fc epsilon receptor Ig): S69
- FGF1 (fibroblast growth factor 1): S131
- FLI1 (Fli-1 proto-oncogene, ETS transcription factor): T312
- FOSL1 (FOS like 1, AP-1 transcription factor subunit): T217; T227
- G6PD (glucose-6-phosphate dehydrogenase): S210; T266
- GAPDH (glyceraldehyde-3-phosphate dehydrogenase): T246; S241
- GSK3A (glycogen synthase kinase 3 alpha): S21
- GSK3B (glycogen synthase kinase 3 beta): S9
- HAX1 (HCLS1 associated protein X-1): S210
- HDAC5 (histone deacetylase 5): S259
- HNRNPK (heterogeneous nuclear ribonucleoprotein K): S302
- HVCN1 (hydrogen voltage gated channel 1): S77; T9; T29; S97
- IL6ST (interleukin 6 cytokine family signal transducer): T890
- IRS1 (insulin receptor substrate 1): S574; S323; S307; S441
- ITGB2 (integrin subunit beta 2): T758; S745
- KRT8 (keratin 8): S74
- LCP1 (lymphocyte cytosolic protein 1): S5
- LIMK2 (LIM domain kinase 2): S283
- LMNA (lamin A/C): S22
- MARK2 (microtubule affinity regulating kinase 2): T596
- MCU (mitochondrial calcium uniporter): S92
- MET (MET proto-oncogene, receptor tyrosine kinase): S985
- MUC1 (mucin 1, cell surface associated): T1224
- NADK (NAD kinase): S46; S64
- NCF1 (neutrophil cytosolic factor 1): S370; S303; S328; S348; S320; S359; S304; S315; S379
- NCF4 (neutrophil cytosolic factor 4): S315; T154
- NR2F6 (nuclear receptor subfamily 2 group F member 6): S83
- NRG1 (neuregulin 1): S286
- P68431: T45
- PA2G4 (proliferation-associated 2G4): S360
- PEBP1 (phosphatidylethanolamine binding protein 1): S153
- PGR (progesterone receptor): S400
- PLD2 (phospholipase D2): T566
- PLSCR3 (phospholipid scramblase 3): T21
- PPP1R14A (protein phosphatase 1 regulatory inhibitor subunit 14A): T38
- PPP1R14B (protein phosphatase 1 regulatory inhibitor subunit 14B): T57
- PREX1 (phosphatidylinositol-3,4,5-trisphosphate dependent Rac exchange factor 1): S313
- PRKCD (protein kinase C delta): T218; S503; S299; S302; S645; S304; T295; T141
- PRKD1 (protein kinase D1): S742; S738; S412
- PTPN22 (protein tyrosine phosphatase non-receptor type 22): S35
- PTPRA (protein tyrosine phosphatase receptor type A): S204; S180
- RASGRP3 (RAS guanyl releasing protein 3): T133
- RPS3 (ribosomal protein S3): S6; T221
- RPS6 (ribosomal protein S6): S235; S236
- RPS6KB2 (ribosomal protein S6 kinase B2): S473
- SHC1 (SHC adaptor protein 1): S29
- SHOC2 (SHOC2 leucine rich repeat scaffold protein): T71; S297
- SLC29A1 (solute carrier family 29 member 1 (Augustine blood group)): S281
- SLC9A1 (solute carrier family 9 member A1): S648
- SMPD1 (sphingomyelin phosphodiesterase 1): S510
- SQSTM1 (sequestosome 1): S349
- SRC (SRC proto-oncogene, non-receptor tyrosine kinase): S12
- STAT1 (signal transducer and activator of transcription 1): S727
- STAT3 (signal transducer and activator of transcription 3): S727
- TACSTD2 (tumor associated calcium signal transducer 2): S322
- TBL1XR1 (TBL1X/Y related 1): S123
- TIRAP (TIR domain containing adaptor protein): Y106
- TNNI3 (troponin I3, cardiac type): T143; S23; S24
- TP53 (tumor protein p53): S46
- TP73 (tumor protein p73): S289
- TRPV4 (transient receptor potential cation channel subfamily V member 4): S162; T175; S189
- TSC2 (TSC complex subunit 2): S939; S932

Kinase: PKCD/PRKCD
